GOBP_CELL_CYCLE
Homo sapiens, MSigDB 2026.2.Hs, GO biological process

cell cycle

Exact source: GO:0007049

Members (1603):
UBR2, PTPRC, MADD, REC8, CDK19, DAB2IP, EME1, SKA1, FBXL7, BORA, MECOM, ABCB1, RPS6KA2, HUS1B, EXOC2, CHMP4A, AKAP8L, MIR29A, TMSB4X, CHMP5, KIAA1614, PPP2R5D, VPS72, KIF15, PROX1,
CROCC, BTBD18, SHOC1, WNK1, KPNB1, HOXD10, TRIM32, GIPC1, NEK11, HRAS, CCNK, ECRG4, MIR200B, ZFYVE19, TUBA3C, ASNS, PSMD10, USP19, CLTA, PRKCA, INSM2, CAMK2A, RASA1, NIN, PLSCR1,
HUS1, ZBTB49, CALM2, PPP2R3B, RAD54L, XIAP, CENPM, SMARCB1, COPS5, INTS7, CDK2, GPSM2, ARL2, WDR12, PAGR1, MYH9, LSM10, KAT2A, ETS1, CCNI2, CHEK2, PPP5C, CYLD, LEP, H3Y1,
CKS1B, GPR132, RHOB, ANK3, SUSD2, SGO2, ANAPC1, EDN1, SLC2A8, PSMA4, MITD1, PAXIP1, FOXC1, ATP2B4, UNC119, POGZ, WDHD1, ARL3, MRFAP1L2, FAM110A, BUB1, ACTL6B, PMF1, FEM1B, SEPTIN9,
ZNF541, PPP6C, RUVBL1, ZFP36L1, DYNLL1, HAUS3, FZR1, PTPRK, CCDC102B, USP26, KAT7, INO80C, ECT2, CFAP100, FIRRM, PPP1R15A, TP73, TICRR, RRM2, DDR2, SOX2, STK38, DCAF13, OOEP, NEDD1,
CEP192, TAS1R2, CCNF, RAD51B, ABL1, ING4, PLK3, SBDS, FLNA, TMEM8B, LSM14B, SMC4, CENPL, BABAM2, NAA50, NDE1, PER2, BCL6, BAG6, GNB1L, UBXN2B, APP, JADE2, CACUL1, PRKCB,
RFWD3, PPP1R13B, UXT, SHCBP1L, TFAP4, JADE1, MAD2L1, CDKL3, MIR892B, MIR199A1, DCTN6, EVI2B, NEK10, TUBB1, DTL, SEPTIN3, KIF3A, AUNIP, NCOR1, STRADA, BRCC3, CENPF, ZNF324, TERT, BMP7,
ATRX, GEN1, HORMAD2, LEF1, PPP1R9B, CENPX, KIAA0753, PLK1, INO80D, CCNQ, TENT5B, CEP295, TBX3, PKD2, CENPI, CCSAP, CCDC66, ZZZ3, PTPA, STAMBP, LUZP1, EDN3, KMT2E, CCNE1, PRPF19,
DEUP1, FAP, ERCC6, NDEL1, RBM38, BCL7A, NUP62, UHMK1, MYH10, CDK12, MIR26A1, CALR, CYP1A1, NEK7, KLHL18, SMARCD1, DYNLRB1, DYNC1I2, EPGN, CHMP4BP1, PSMB4, EXOC6B, CDC16, CDK14, WDR76,
SYCE3, TFDP2, MAD2L1BP, DPF3, KIF4A, FOXM1, H2AX, CEBPA, RRP8, KATNAL2, SKP1, SASS6, TM4SF5, AURKB, RGS14, CCNG2, TELO2, DONSON, YY1, CSNK2A1, RRM1, SPIRE2, KHDRBS1, ANKFN1, EREG,
SMARCA2, GTF2B, RAD23A, CEP55, IGF2, PARP3, RCC2, SCRIB, CENPQ, WDR90, CDCA5, TCF3, DAPK3, MCPH1, CDKN1C, PLK4, BEX2, FHL1, TIPRL, ZSWIM7, ODF2, SLF2, VRK1, ENKD1, LILRB1,
DDX11, NANOS3, C1orf146, MBTD1, TUBB4B, OPN1MW, NLRP5, SOX9, TRIM37, MYH14, XRCC4, RAD9B, ENTR1, PTPN6, RDX, SEPTIN11, STIL, TTI1, INHA, ANKRD17, ZFP42, ARID1B, PPP1R35, YWHAE, MIR195,
JUN, CCND1, GOLGA2, FANCD2, ATAD5, SH3GLB1, CDC26, RPRM, AURKC, ASZ1, ABRAXAS1, SMARCAD1, CDK7, PKP4, USH1C, MIR519D, EML4, CEP76, NCAPH, RAD51, BRCA2, CDKN2A, MIR29C, ROCK2, FOXJ3,
CLASP2, ATXN10, KIF3B, ESPL1, RANGRF, INCA1, EML1, PHB2, USP16, RPS27L, BRINP3, LRP5, AKT2, PPP2CA, BRSK2, KIFC1, CNTLN, RAD51AP1, FIGNL1, CDK11B, FZD3, CCND2, EGF, PTTG3P, IL10,
KAT2B, BRSK1, TBCD, TUBB, MDM2, PLA2R1, E2F7, NEK2, SMC3, PRKCE, RBX1, ARHGEF2, RMDN1, E2F8, KLF4, TUBB4A, HORMAD1, CCNJL, USP8, ATR, WASHC5, HSF5, RRS1, MIR515-1, FAM9A,
MIR222, TNKS, ING5, CYP27B1, DRG1, PADI6, RPA1, THAP5, CDK5RAP1, BRCA1, C9orf78, RFC5, TOP2B, PRDM5, PCNA, CDK3, METTL3, CCNA1, DRD3, TPX2, SDCCAG8, LMNA, C14orf39, TSC22D2, ADARB1,
INO80B, ANKRD53, OPN1LW, TAL1, APPL1, PPP1CC, HBP1, YTHDF2, DUSP1, CDKN1B, NSMCE2, DMC1, PARD6A, HSP90AB1, MDC1, MYO19, PCM1, SNX33, SAXO6, SYCE1, BMAL1, TERB1, PRR11, CEP152, MZT1,
FGF10, HTT, ROCK1, TOP3A, H3-3A, EDNRA, ANAPC13, RPTOR, PRP4K, GPSM1, RAD51D, RUNX3, PTTG2, SEPTIN10, ENSG00000266560, CCNC, LZTS2, IL1B, CNTD1, ARL8B, SLC6A4, SIRT1, TTN, STK35, KCNH5,
PPM1G, SIPA1, CKAP5, MIR520A, MIR15A, MIR193A, TMEM14B, RAB6C, ASPM, SMARCD2, RPS15A, KIF2B, PRDM11, SEPTIN2, H3-7, ATF2, RFC4, CDCA8, TUBE1, SPART, ING3, DYNLT1, MAP3K11, PPP2R2D, SDCBP,
ITGB1, MYBL2, JUNB, PIN1, BTG3, ANAPC11, SIX3, LLGL1, AHCTF1, INHBA, MIS12, MOS, MBIP, MCRS1, HINFP, STARD9, PDGFB, LPIN1, ARF1, NCAPG2, HSPA2, SLX4, RHOA, IK, TAOK2,
BTG4, RNF4, SRPK1, KIF14, AFAP1L2, SMARCC1, GNAI1, CCP110, TSC2, PPP2R2A, RAB11FIP4, CDC25A, USP33, LLGL2, PKD1, AVEN, SEPTIN12, PIBF1, MIR34A, MAGEA4, CUL4A, TK1, MIR873, SPDYA, NOP53,
MYBBP1A, AXIN2, ANAPC15, TUBA8, ZCWPW1, FAM9B, DDB1, STOX1, MNAT1, BUB1B, ANKLE1, TSNAX, PRKAG2, TARDBP, TUBA1C, KLHL22, CDC6, ANAPC16, HMGA2, PTPN3, RFPL1, FZD9, PDGFRB, CENPH, GSK3B,
MIR372, ANGEL2, NHERF1, SPIDR, USP44, BIRC2, EXOC4, FAM107A, BCCIP, CDKL1, FANCM, CDC14B, CETN2, MAGEA5P, CCNB1, AKAP8, SEPTIN5, DBF4B, TLK2, POC1B, NAT9, TRIP13, ZPR1, DDX12P, PSME3,
PARP9, MLH3, MEI4, UBE2L3, RAB11A, ID2, WEE2, PHIP, SMC5, MAP3K7, CHMP1B, OR1A2, GRK5, KNTC1, MCM6, MIR133B, PABIR1, CCDC69, PDIK1L, SFRP1, MIR495, BCL7C, HEXIM2, GJA1, KANSL1,
HSPA1B, SAPCD2, EIF4G2, CHMP7, PRICKLE1, ATM, UBE2C, CDKN1A, NEK4, CCDC15, MYC, CCNJ, NSFL1C, MAP10, EPC2, BTC, SYCE2, MYO16, RTKN, CHMP2B, UBE2A, PTEN, CEP72, PRCC, BABAM1,
CITED2, CCNI, NOLC1, POU4F1, NAE1, CTDP1, TMEM67, MAU2, KHDC3L, PSMB2, SLFN11, TGFBR1, IGF1, TACC3, SPTBN1, RAD21L1, CD28, PCNT, MAD1L1, GADD45A, BIRC5, TACC2, GDPD5, ZSCAN21, MKI67,
ZFYVE26, TEX12, LSM14A, CEP57L1, TP53BP1, INS, BRD8, ANAPC4, YEATS2, MEIOC, PPP1R12A, CDKN2D, POLA1, RTEL1, CDK2AP2, RAB11FIP3, SLC39A5, PUM2, ARHGEF10, TOPBP1, TAF2, TUBG2, GFI1B, SUN1, IER3,
TOP2A, CDKL4, RAD51C, CENPC, NUGGC, INSC, MRE11, MIR26B, OR2A4, PUM1, TPD52L1, SNX9, NANOS2, CCNB3, SPATA22, GMNN, BLM, SPHK1, DYNLRB2, PLCG2, CDK5RAP3, HFM1, NUSAP1, TGFB1, RBM46,
SMC1B, CIAO2B, RARA, EIF4EBP1, FKBP6, TDRD12, PPP1R7, DMRT1, NANOGP8, CDC27, HGF, ZNF207, EXOC8, IRF1, BIRC6, MIR29B1, TERF1, PDXP, TPPP, TBRG1, RHEB, C2CD3, AMBRA1, CUL1, CCND3,
SLC25A31, RAB24, TBX20, PPP1R10, FBXW7, CLTC, SND1, RAD54B, PTTG1, RAN, KIF2C, DCUN1D3, FBXO31, NOX5, TRIM35, ANLN, INSR, PRKACA, NBN, DYNC1I1, BEX4, FBXL15, NDC80, LIG1, HLA-G,
CDC45, EXOC7, ARL8A, BCAT1, PTENP1-AS, XPC, TRRAP, TFDP3, RPS6KB1, MIR133A1, REDIC1, HNRNPU, DOT1L, CDK20, ANAPC10, FOXE3, SCAND3, TSC1, CUL9, CCNA2, MLH1, CHMP1A, SWI5, NPM2, CHMP3,
LSM11, ANKRD31, NES, ACTL6A, PDS5A, CALM1, AKT1, MIR214, TBCE, RINT1, SIRT7, FASTKD4, RPS3, TP53, MIR590, RMI2, RCC1, BOLL, RAD21, KIF20A, TUBGCP4, MAJIN, USP37, ARF6, GTPBP4,
EML3, TFDP1, CEP97, INTS3, PTK6, TUBGCP5, PSMA3, TUBA3E, TEX11, SON, MSH6, BUB3, DLG1, WDR62, CETN1, DUSP13B, MEIOSIN, SPC25, CDK4, PRMT5, IQGAP1, ZNF268, TUBB3, INO80, NPR2,
CIB1, CDKN2C, SIK1, VRK3, MTCL1, ILK, NUDT15, TFPT, SETD2, EXOC1, SACK1D, APBB1, E2F1, SMARCD3, KIF20B, ALOX15B, MRNIP, KLHL9, TTC28, SETDB2, UHRF1, PRAP1, MAP1S, KIZ, CSNK2A2,
CRLF3, HJURP, PIAS1, STRA8, CLTB, RPL23, VPS4B, BMP2, DCTN2, USP22, AIF1, CLTCL1, MCM3, FAM9C, FOXA1, GSPT1, ABRAXAS2, TRIAP1, TUBG1, TP53I13, CDKL2, SDE2, GPER1, PINX1, MEIOB,
USP29, SEPTIN8, PSMB7, PBRM1, NLRP2, DTX3L, TRIR, CHMP2A, BAZ1B, PIM1, NUDT16, PSRC1, SNX18, INO80E, DYNLL2, SSTR5, MYOG, MACROH2A1, POC5, MAPRE1, BTRC, TESMIN, CECR2, BOP1, TDRKH,
LYN, PKP3, LATS2, CLASP1, RHOC, UBAC1, PKMYT1, VCP, CATSPERZ, PBK, CDK18, CNTROB, SEPTIN14, TRIM75, ZW10, DNA2, MAP4, DYRK3, CHMP4C, ORC4, OBSL1, NIPBL, RASSF1, CDK17, TRIM21,
PRMT6, STAG3, TAOK3, JTB, TGFB2, TP53BP2, CENPP, C6orf89, PMS2, CCNB1IP1, RAD17, ANAPC2, ETAA1, DACT1, LRP6, MUC1, CHEK1, DSP, UHRF2, MOV10L1, NEK3, SEPTIN6, SSX2IP, FNTB, BANF1,
RNF212B, TRIM39, PIK3C3, TNF, NABP2, CHMP4B, DCTN3, ARID1A, TTLL12, TEX19, NR4A1, GINS1, CDK1, CHAMP1, SKA3, PSMB5, ZC3H12D, CCNB2, CHFR, IHO1, RPRD1B, RACGAP1, NCAPD3, PHF13, DDX3X,
PAFAH1B1, MCIDAS, CDC23, HECW2, RIOK2, PLK5, E2F3, CHMP6, FBXW5, MEIS2, PDE4DIP, ESCO2, TERF2, NUPR2, CYP26B1, DNMT3L, RHNO1, INSM1, DRD2, CUL4B, HSF2BP, IL1A, AAAS, AICDA, NCAPG,
SETMAR, CTDNEP1, USP51, RBM14, KDM8, MRGBP, CEP295NL, DPF1, DDRGK1, PPP2R1A, MIR134, SYCP2, CDT1, NCAPD2, NCAPH2, SKA2, GATA6, USP17L2, PSMC3IP, CXCR5, JUND, ERCC3, RNF167, MTMR4, CEP44,
DIABLO, CCDC61, CDK15, RMI1, CEP126, APPL2, KNL1, BRME1, BIRC3, ROMO1, FOXO4, CSAG1, SMARCC2, GPR15LG, CENPA, MCMBP, NSL1, CDKL5, MBTPS1, SRPK2, TAF1, SEPTIN1, BIN3, CDC14A, MEI1,
CHTF8, ERCC2, KIF13A, PPP2R5C, PML, SPDL1, KIF23, RAD50, MIR424, HSF1, CDC25C, ZNF655, TOM1L1, HDAC8, KLHDC3, VPS4A, TRNP1, TUBD1, STMN1, CDK13, SGO1, PPME1, EIF4G1, EGFR, TTI2,
CDK5, SPIRE1, BRINP2, RPA2, TUBA1A, NLRP2B, CEP131, TUBGCP2, MBLAC1, STXBP4, ALKBH4, BIRC7, UVRAG, RAD18, RTTN, CUL3, BIN1, RNF212, ZNRF4, ZNF703, RXFP3, MAPRE2, EIF4E, BROX, CDC42,
ZWINT, H3-5, SUV39H1, MIR520H, ZNF365, KIF22, PES1, XRCC3, GADD45B, KIF18B, TUBA3D, TXLNG, TPR, SYCP3, USP28, ACVR1, SMARCA4, SPC24, UBD, PSMA7, CDK9, INCENP, NUF2, CDK11A, CDC25B,
PPP2CB, CENPK, CALM3, LATS1, CHD3, CEP63, KANK2, HOXC9, TRAPPC12, CDK6, UFL1, BOD1, MYB, KATNB1, BARD1, PLEC, CKAP2, RAB35, CDK10, WRN, HECA, HAUS2, REEP3, CEP250, HAUS8,
MAP2K6, MAEA, HAUS7, CDC73, PPP2R1B, PKHD1, KIF25, MISP, HTRA2, PSMA6, WAC, MIR10A, STK11, TERB2, NUPR1, RACK1, MIR451A, PARD6B, MIR16-1, UIMC1, MAPK15, SMC6, SMARCA5, PLAGL1, MTMR3,
CTBP1, MEAF6, CENPV, CAPN3, ACTR5, ANAPC5, ERCC4, ANKLE2, NEK6, TEX15, MORF4L2, HAUS6, ANAPC7, IPO5, IPO7, SPAST, CCNP, CHORDC1, TUBB2A, FEN1, PDS5B, CETN3, MND1, EXOC5, MAD2L2,
MME, CCNL2, KLHDC8B, ESCO1, MAP9, SLF1, CDKN3, DACH1, MCM4, FGFR2, ROPN1B, GPNMB, NUDT6, RAD9A, CCNL1, MOK, SMC1A, SAC3D1, GEM, EXOC3, CCNY, APC, TOP1, MIR19B1, OSGIN1,
MAP3K20, M1AP, HPGD, CENPO, CENPT, EP400, TAS2R13, KLHL21, SKP2, L3MBTL1, WIZ, RNF112, CABLES2, CCL2, MIR503, FMN2, MIR21, UCHL5, CDC7, DYNC1LI1, DSN1, PARD6G, DNM2, IQGAP3, ITGB1BP2,
GATA4, UPF1, RRM2B, EZR, RPA4, MSH4, TCIM, NF2, SLC16A1, PRKDC, TACC1, DYNC1H1, AFG2B, ING2, SYCP1, MIR362, RUVBL2, SEPTIN7, RFC2, CPAP, FBXW2, SEH1L, WDR6, MTCL2, WDR5,
TAOK1, CIT, NAA10, PHF8, KIF4B, STAT3, BMP4, PDCD6IP, DUSP3, REC114, WAPL, CENATAC, IST1, TUBA1B, TTL, TSPYL2, PRKAG1, CAV2, ZNF16, CENPU, KAT5, TTC19, FBXO5, SGF29, NFRKB,
CCNE2, TEX14, EPC1, CCDC86, TUBB8, SPO11, MTBP, RB1, E4F1, DMAP1, FBXL12, CDC34, C10orf90, CDKN2B, MX2, UBE2I, CUL7, EME2, RNF123, GAS1, CENPW, CDK5RAP2, SIRT2, IER3IP1, MAPRE3,
P3H4, KCTD19, NAA60, MARF1, SYCE1L, MEIKIN, PRKAG3, CDC20, HDAC3, NKX3-1, CDK16, DCTN1, CSNK1D, KAT14, MORF4L1, ARID2, MLF1, MELK, PLD6, NME6, KIF2A, CREB3, INPPL1, LIMK2, ACTR8,
PRDM9, SPICE1, PSMA8, SMOC2, RIOK3, UBE2S, TAF1L, DPF2, TGFA, TOM1L2, INIP, FOXJ2, NAT10, TADA2A, MRGPRX2, MIR15B, HAUS5, CCNG1, IFFO1, PSME2, SPAG5, WNT16, MN1, REEP4, ZFP36L2,
USP50, YTHDC2, MIR221, TRIM71, PRC1, MUS81, PHOX2B, BIRC8, FBXO6, CCNO, BRD7, PHACTR4, GATA3, EFHC1, PSMA5, CCDC8, BRINP1, CEP85, NABP1, GIT1, TUBAL3, MIR30C2, DDX11L8, UBE2E2, ASAH2,
TUBGCP6, C11orf98, MAEL, RECQL5, FBXO43, PAF1, TBX2, CDC5L, CACNB4, DIS3L2, BAP1, ARPP19, KIF18A, NPPC, CSPP1, POLE, CLIP1, KNSTRN, DCDC1, MDM4, SMC2, ADAMTS1, PKN2, EXOC6, TUBB6,
ESX1, MIR208A, HAUS4, BRD4, CEP135, ACVR1B, MARK4, RBL2, SVIL, EZH2, PGCKA1, NUMA1, ATRIP, TIMELESS, RAD1, XRCC2, DR1, CSNK2A3, ZNF830, MSH5, NUDC, TUBGCP3, TLK1, CEP68, PSME1,
ACTB, PSMB3, FBXO47, OVOL2, TENT4A, EPS8, TDRD9, KLHL13, NRDE2, GLI1, HCFC1, H3Y2, DSCC1, CCAR2, MARK3, NEK1, CCNH, KCNA5, SOX15, TOP6BL, TP53INP1, RFC3, PLCB1, ZWILCH, ZNF503,
ANXA11, PIK3R4, DGKZ, CFL1, PSMA2, AURKA, TLE6, DYNLT3, ATF5, CCDC57, LCMT1, CEP120, HASPIN, FBXL13, HIPK2, SFR1, STAG2, PCLAF, GADD45G, RBBP8, ENSA, USP2, TAF6, MASTL, IQGAP2,
CRY1, MCM2, MSX1, NPM1, DBF4, PIM2, PLK2, TUBB2B, H3-3B, STAG1, CUL2, MIIP, YY1AP1, APBB2, DUX4, KANSL3, INTS13, CKS2, PRMT2, YEATS4, SERPINE1, SUN2, CABLES1, NPAT, TUBB8B,
MAPK12, CDC14C, CLSPN, BCL2L1, CDK8, BECN1, WRAP73, HSPA1A, TADA3, TTK, CLOCK, CENPS, LIN9, SEPTIN4, RPL10L, ZBED3, KIF11, ITGB3BP, CENPN, PHF10, CTNNB1, PSMB6, PSMA1, MYBL1, BCL7B,
TIPIN, KMT5A, TRIM36, CPSF3, FBXO4, MEN1, CEP57, SMIM22, THAP1, CDCA2, CUL5, ALMS1, MIR137, ZBTB17, TGM1, EIF2AK4, LGMN, HEPACAM2, DLGAP5, PIM3, NLRP7, MIR638, CENPE, IFNW1, JADE3,
ADAM17, RIPOR2, CTCF, PSMB1, TP63, SENP6, WEE1, RBL1, BBS4, HAUS1, KASH5, DDX4, NTMT1, DCAF11, ANKK1, RAE1, SMARCE1, PPM1A, BRDT, CCPG1, HES1, FSD1, KLF11, RGCC, FOXN3,
TUBA4A, NEK9, BRIP1
